GO term: 1-alkyl-2-acetylglycerophosphocholine esterase activity
Species: Drosophila melanogaster
Database: Gene Ontology annotations
Description: Catalysis of the reaction: a 1-O-alkyl-2-acetyl-sn-glycero-3-phosphocholine + H2O = 1-O-alkyl-sn-glycero-3-phosphocholine + acetate + H+.
Identifier: GO:0003847
Synonyms: 1-alkyl-2-acetyl-sn-glycero-3-phosphocholine acetohydrolase activity; 2-acetyl-1-alkylglycerophosphocholine esterase activity
Parent terms: is a carboxylic ester hydrolase activity
Aspect: molecular function
Evidence codes: IDA direct assay

Shown not to apply (1):
- Paf-AHalpha (Platelet-activating factor acetylhydrolase alpha): enables, IDA PMID:10737922
